Peanut clump virus 87/TGTA2: curated Gene Ontology annotations
Source: UniProt-GOA
Evidence codes: ISS sequence or structural similarity

host cell cytoplasm (cellular component, GO:0030430)
- Q08317 (Movement protein TGB1): located in, ISS

host cell endoplasmic reticulum (cellular component, GO:0044165)
- ORF2 (Suppressor of RNA silencing): located in, ISS

host cell endoplasmic reticulum membrane (cellular component, GO:0044167)
- Q08315 (Movement protein TGB2): located in, ISS
- Q08552 (Movement protein TGB3): located in, ISS

host cell nucleus (cellular component, GO:0042025)
- Q08317: located in, ISS

ATP hydrolysis activity (molecular function, GO:0016887)
- Q08317: enables, ISS
